Organism: Mus musculus
Source: Alliance of Genome Resources disease annotations
Evidence codes: IEA electronic annotation

Associated genes (1):
- Atp6ap2 (ATPase, H+ transporting, lysosomal accessory protein 2): implicated via orthology, IEA based on ATP6AP2 (Hsa)

Disease: congenital disorder of glycosylation type IIr
A congenital disorder of glycosylation type II that is characterized by infantile onset of liver failure, recurrent infections due to hypogammaglobulinemia, and cutis laxa and that has material basis in hemizygous mutation in the ATP6AP2 gene on chromosome Xp11.
Identifier: DOID:0051048
Synonyms: CDG2R; CDG IIr; CDGIIR
Parent terms: is a congenital disorder of glycosylation type II; is a X-linked recessive disease
